Set: Proteasome
Organism: Drosophila melanogaster
Source: FlyEnrichr library KEGG 2019
Set type: genes taking part in a curated pathway

Genes (52):
- PI31 (Proteasome inhibitor 31 kDa)
- Pomp (pomp)
- Prosalpha1 (Proteasome alpha1 subunit)
- Prosalpha1R (Proteasome alpha1 subunit-related)
- Prosalpha2 (Proteasome alpha2 subunit)
- Prosalpha3 (Proteasome alpha3 subunit)
- Prosalpha3T (Proteasome alpha3 subunit, Testis-specific)
- Prosalpha4 (Proteasome alpha4 subunit)
- Prosalpha4T1 (Proteasome alpha4 subunit, Testis-specific 1)
- Prosalpha4T2 (Proteasome alpha4 subunit, Testis-specific 2)
- Prosalpha5 (Proteasome alpha5 subunit)
- Prosalpha6 (Proteasome alpha6 subunit)
- Prosalpha6T (Proteasome alpha6 subunit, Testis-specific)
- Prosalpha7 (Proteasome alpha7 subunit)
- Prosbeta1 (Proteasome beta1 subunit)
- Prosbeta2 (Proteasome beta2 subunit)
- Prosbeta2R1 (Proteasome beta2 subunit-related 1)
- Prosbeta2R2 (Proteasome beta2 subunit-related 2)
- Prosbeta3 (Proteasome beta3 subunit)
- Prosbeta4 (Proteasome beta4 subunit)
- Prosbeta4R1 (Proteasome beta4 subunit-related 1)
- Prosbeta4R2 (Proteasome beta4 subunit-related 2)
- Prosbeta5 (Proteasome beta5 subunit)
- Prosbeta5R1 (Proteasome beta5 subunit-related 1)
- Prosbeta5R2 (Proteasome beta5 subunit-related 2)
- Prosbeta6 (Proteasome beta6 subunit)
- Prosbeta7 (Proteasome beta7 subunit)
- REG (Proteasome regulator gamma)
- Rpn1 (Regulatory particle non-ATPase 1)
- Rpn10 (Regulatory particle non-ATPase 10)
- Rpn11 (Regulatory particle non-ATPase 11)
- Rpn12 (Regulatory particle non-ATPase 12)
- Rpn12R (Regulatory particle non-ATPase 12-related)
- Rpn13 (Regulatory particle non-ATPase 13)
- Rpn13R (Regulatory particle non-ATPase 13-related)
- Rpn2 (Regulatory particle non-ATPase 2)
- Rpn3 (Regulatory particle non-ATPase 3)
- Rpn5 (Regulatory particle non-ATPase 5)
- Rpn6 (Regulatory particle non-ATPase 6)
- Rpn7 (Regulatory particle non-ATPase 7)
- Rpn8 (Regulatory particle non-ATPase 8)
- Rpn9 (Regulatory particle non-ATPase 9)
- Rpt1 (Regulatory particle triple-A ATPase 1)
- Rpt2 (Regulatory particle triple-A ATPase 2)
- Rpt3 (Regulatory particle triple-A ATPase 3)
- Rpt3R (Regulatory particle triple-A ATPase 3-related)
- Rpt4 (Regulatory particle triple-A ATPase 4)
- Rpt4R (Regulatory particle triple-A ATPase 4-related)
- Rpt5 (Regulatory particle triple-A ATPase 5)
- Rpt6 (Regulatory particle triple-A ATPase 6)
- Rpt6R (Regulatory particle triple-A ATPase 6-related)
- Sem1 (Suppressor of exocyst mutations 1)
